Organism: Rattus norvegicus
Source: miEAA, GO Annotations mature

microRNAs (1):
rno-miR-350

microRNA set: miRNA-mediated gene silencing by mRNA destabilization (GO:0035279)
